Organism: Homo sapiens
Source: Harmonizome dataset Klijn et al., Nat. Biotechnol., 2015 Cell Line Gene Expression Profiles
Set type: cell line
Association: gene-cell line associations by differential expression of gene across cell lines
Measurement: gene expression by RNA-seq

High expression (740):
BTF3, DCUN1D1, MCCC1, CHRM4, DNAJC19, ANKRA2, ATP11B, CLDN20, GEMIN2, UTP15, FXR1, SLC7A8, INTU, CDC23, PTCD2, STON2, PNN, AP4S1, DHFR2, HSPA9, ETF1, B3GNT5, PACRGL, PRORP, SCFD1,
BRMS1L, FANCM, CBX3, NUP50-DT, CTNNA1, MAP4K5, HECTD1, SESN3, MRPS27, TMEM117, LAMP3, IPO4, DNAH11, FBXO33, DHCR7, GTF2F2, STRN3, KLHL9, NUP42, PDCD10, DTD2, NUBPL, KDM3B, G2E3, CDCA7L,
RALGAPA1, FCHO2, CHMP4A, USP42, ZDHHC4, TMTC3, CTSV, CENPP, CAMSAP2, GPNMB, FOCAD, AIMP2, TM9SF1, CPT1A, ACTL6A, STAG2, ARHGAP5, USP31, ZNF436, SNX6, CHLSN, TRAPPC6B, TRIM54, SNX13, PRKAR1B,
SNHG33, RPA3, PPFIA1, FKBP3, DMAC2L, PDGFA, SRP54, POLR1F, RMDN2, DNAAF5, ANKRD50, LSMEM1, NADSYN1, LOC100128361, ANKRD10-IT1, SUN1, EFNB2, SMCO4, PLAA, PPP6R3, KLHL7, ABHD13, CTTN, IFT38, TMT1A,
SLC25A17, CFAP251, KIF20A, NSUN3, ZNF12, NUDT1, KIAA1671, SOCS4, ATP1B3, MELK, NEDD1, THNSL1, KCNIP4, COL17A1, KTN1, ECT2, GUF1, NEDD9, COX19, HAP1, PSMA6, NEDD8, NEDD8-MDP1, AMMECR1, HOXA-AS3,
LOC284023, KLHL24, HNRNPA2B1, UPP1, ARL13B, DIPK2A, COXFA4, MRPS22, DGKA, SNORA40, RBAK, CCDC34, GP1BA, LIMK2, LOC100289511, LPCAT2, FKBP9, DIP2B, MBIP, MRPL47, PRXL2A, CYCS, LRIG3, TSSK4, SMIM13,
ADSS1, DLK2, IFRD1, ZNF641, MRPL21, NHLRC2, MDP1, VPS41, ZWINT, FAM53C, ULBP2, ST13, OPA1, SMC2, MTERF1, BMS1, BAZ1A, BICD2, GMPS, GTF2A1, CYP1A1, EAPP, SP4, SNORD63, CD101,
RPAP3, GMPR2, PIPOX, ARHGEF19, STK24, JAG2, AHR, ANKRD10, ZNF507, PPP2R3C, COL4A2, HEATR5A, DUOX1, TBL1XR1, FADD, TM9SF2, XIAP, GPR180, DAZAP2, SRSF5, FAM13B, OLFM2, PRKCI, LTB4R, PERP,
TGFBR1, PIK3CA, ST7L, SENP1, POMT2, SEPTIN7, LOC220729, LRRC8D, TMEM107, PRKCH, AAAS, FAM177A1, SPTLC1, RTCB, KBTBD2, NPR3, CCAR1, SNORA32, IPPK, RSRC1, KDM1B, KIAA1217, MTX3, ARL5B, CHD3,
MTAP, RFC2, S100A2, RARG, ZNF148, ZNF639, MAP3K4, ZNF462, THAP12, SAV1, UMAD1, ITGA2, FBXO27, JADE2, DHRS1, NEMF, CSAD, LINC01176, TTC17, AEBP2, LTO1, DNM3, MATCAP2, PLS3, TSPAN18,
GGN, SRGAP3, TNPO1, MIA2, DOCK9, THUMPD3-AS1, SPAST, SPICE1, PIP4K2C, KIF21A, PTER, PLD1, SOWAHC, AP5M1, DHRS4, TMTC4, LOC100507053, MIOS, FZD1, B3GALNT2, ADSS2, TFCP2L1, PRDM11, COLGALT2, SMC4,
UST, GLS2, SNORD139, SKIL, ZMYM1, GLI1, SUPT3H, TTLL3, WNT2B, NTN1, PKD2L2, SLC16A8, MIR1304, FRMD4B, PLEKHG1, GOLIM4, RNF168, THOC3, LOC155060, KCTD1, RTL10, CACHD1, CS, SLC3A2, PRPF39,
BAG5, PHC3, VIPR1, NF1, ANKMY2, PYCR2, NDUFB5, RNF31, NOP9, ZNF239, GPR19, HAPLN3, ZNF655, LIG4, NAB1, GUSBP11, TMEM168, MYNN, GET4, ANP32B, VCP, SLC31A2, PPFIBP1, PPID, PRODH,
EIF5, STON1-GTF2A1L, ARTN, DST, GINS3, IFT80, ARHGEF28, EP300, HUS1, TSPAN6, PLEKHG4B, CAST, CDC14A, KDELR2, MIR1291, KIF11, IFT74, PPP2R2D, TPST1, DANCR, CFAP43, FAT2, RNR2, WLS, U2SURP,
SWAP70, SPRTN, LOC100134822, WDHD1, DLX4, REEP2, SEMA3C, DHRS4-AS1, ZNF385A, IRAK4, IGSF9, PHF14, FKBP14, B3GLCT, CAPN11, ST3GAL3, OSBPL9, RGL4, TECTA, PMS2CL, VANGL2, PRIM1, RFC5, TFRC, BAG4,
NXPH4, CHML, SNRPD3, JMJD7, FAM76B, ANKRD49, MAPK15, GGCT, CYB5R2, APTX, MNAT1, ING1, PCF11, NDUFS4, STON1, ERCC6L2, SLC71A2, KIF5B, ZNF219, TESMIN, FNIP2, PPP1CB, FAM186B, ZNF436-AS1, CDK4,
BCAM, UGGT2, UMPS, DRC2, SLC25A3, FH, MTBP, DNLZ, MFN1, TCEAL9, ATP5F1B, CYP2S1, KLHL13, TTC39B, SIGMAR1, TMEM253, RAPGEF5, NEMP1, CDC45, RBM25, ARF3, SEC23A, ATG5, GARS1, SUPT16H,
RBM34, N4BP2, MIPEPP3, PAK1, EXOC6, SLC44A1, GASK1B, CARM1, LMCD1, PLPBP, KPNA1, ICE1, EIF2AK1, HERPUD2, GLUD1, PUM3, PCTP, ARGLU1, RBM17, CMC2, SIPA1L3, LEKR1, PARD3, SMNDC1, KIF24,
NIPSNAP3A, NUP37, COL11A2, POLD3, NUP54, IFT22, SCART1, MIS18BP1, KREMEN1, LARP4, CFAP206, LINC00641, EXOC5, ADGRA3, SERHL2, PCNX1, IQCJ-SCHIP1, KANSL2, PPT1, TMEM106C, MALSU1, ARID2, LPAR6, FANCG, MICALL1,
C22orf23, ZDHHC20, SCHIP1, IGF2BP3, FANCE, SEC62, GALNT1, CHST7, ZAN, BEX3, LSM5, COL7A1, COMT, FIGNL1, SNORA2C, MTMR2, APC, LRR1, PA2G4, CRLF1, TGM1, SUSD6, FAT1, EXO1, ACTRT3,
FIP1L1, DBR1, ARHGAP5-AS1, MFAP2, BRD8, CDKL1, NAXD, LANCL2, SEPTIN11, BTNL9, CCDC126, JMJD7-PLA2G4B, FBXW9, ITGB8, PPIA, TP53, KATNA1, LOC440028, UFD1, CCDC136, SCG2, RAB38, PRPF4, PIGW, RIMKLB,
DEK, MCTS1, BOLA2, PGAP1, PTGFRN, CCDC91, SMIM7, TMEM67, CEP295, MN1, FAXC, GOLGA5, ALG1L1P, LARGE2, ARHGAP21, BTBD7, RPS26, PSMG3, KIF13A, NHSL1, PLCH2, SRSF8, B9D1, MIRLET7D, TDG,
TMX1, TP73, CCDC82, POLE2, LOC732360, TRNT1, TFB1M, GMFB, RABGGTA, PELI2, RANBP1, FANCI, NFX1, DHTKD1, MRPL51, CORO2A, ZNF326, CROCC, MMGT1, ELP1, ZHX2, KCNH3, PSMA3, DCAF11, ZBED5,
MYL6B, KRIT1, AURKB, TPCN2, PSMD7, MRE11, DICER1, RHBDD3, DNAH14, FRRS1, PSMD11, ENTPD3, UBAP2, HSPA4L, RYK, ATP6V1G1, ARFGAP3, MRPL50, PDXDC2P, SNORA25, ERCC5, WDR31, WDFY2, SSRP1, CSRP2,
SNORA18, DENND2C, RNF169, RAC1, UBE4B, DMKN, TUBA1B, ILRUN, EFNB3, GRK5, NAB2, LYPLAL1, SLC35G1, IGHMBP2, L2HGDH, RAD51AP1, RASL11A, TNRC6B, HNRNPA0, UBE2Q2P1, CDC7, C4orf46, TTC8, FANCD2, BZW2,
MCF2L2, ARHGEF7, SNORD2, HOMEZ, BIVM-ERCC5, SSR3, YME1L1, MEIOB, TMEM254, GAL3ST4, ZNF484, NIN, ERP44, HMGB3, NODAL, NR2C2, JOSD1, RC3H2, LRP6, BCAS3, ALDH1L2, MFSD2A, DENND1B, MTMR1, UQCC6,
GFM1, CEP135, DCTN2, SEC61G, LDB1, GALNT12, BRIX1, MCM10, NFIB, IQCC, FCF1, EIF3B, HDAC2, HOMER1, PLA2G4B, SLC4A7, SNORA1, TOMM7, FPGT, SAMD15, IARS1, CCDC146, AK7, TBCE, FGFBP3,
SDCCAG8, ZNF33B, RAB36, ERFE, TAMM41, XRCC6, ZDHHC1, ZBTB41, HPSE, LRRC8C, DSCC1, TUBA4A, MAML2, CHORDC1, FBXO17, SNORD5, DNAJC18, EDARADD, PLXNA1, EGFR, DNAAF9, RAD1, ARV1, AGAP11, SLC38A2,
FEM1C, USP1, LAMP1, MIPEP, GRHL3, MOB3B, PRMT5-AS1, HDHD5, ZNRF2, SEL1L, CDIN1, MRM2, RB1, ZBTB1, DTX3, RADX, ZNF189, IFI27L1, DYRK4, SHTN1, TAF1D, H1-2, TRPV4, PRKAB2, COX16,
RSF1, SOCS2, SMIM30, HSPA2, PPP4R3A, IFT43, SLC6A16, ST6GALNAC2, ZNF33A, COL27A1, MYO19, SYNJ2BP-COX16, TIAM2, DDX46, HDAC9

Low expression (829):
TXLNA, LOC729088, SNX14, ZSCAN2, NAIP, SPIN4, XKR8, ZFAND2B, PRKAR2A-AS1, TRMT11, C2CD2, RNF114, TRPC4AP, CTPS2, PREB, PIP4P2, MOB2, SNX21, GSTM4, TIRAP, ABTB1, SLC25A20, ROMO1, ABHD16B, ARHGEF9,
SLC44A4, NMB, RWDD2B, ACOT8, TADA2B, SPAG8, ZNF446, SPAG4, DYNLRB1, SNRNP27, TCIRG1, RASSF4, OGFR, SVIP, SUOX, WASH7P, RBCK1, VTN, B3GALT4, ZSWIM3, ZNF438, RETREG2, ACTR1B, GANC, INO80B-WBP1,
TMC3, CIAO1, ZNF2, ZNF138, CNPPD1, NPR2, PHF11, SPATA2, CYB5A, PNPLA2, LOC389247, YTHDF1, PLEKHA3, TP53I3, CNNM3, NCKIPSD, TREX1, CCDC74A, TMEM42, NPIPA2, TMEM192, ZC3HAV1, GSTM2, ERGIC3, GNE,
ELMO2, SPHAR, COL4A3, HSPA6, MGARP, LOC100288778, WDR45, DNAJC5, INO80B, LYN, TMEM131, CXorf38, PCGF1, KRABD2, PAQR7, SPCS3, MIR3605, MOCS3, CDKN2AIP, MED12, TLDC2, IFI35, PTPN18, UCKL1, SPATA9,
IRF7, NEK1, COQ8A, NPIPA3, CHEK2, ABCD1, FAM161A, GTF2H2C_2, ITPR2, GTF2H2, TNIP2, LILRB3, RAB10, PNRC2, GUSBP15, UBE2V1, HTRA2, PSMB8, EIF3J-DT, ZSWIM1, CPLANE2, CSTF1, PRORSD1P, TRAPPC12, CHMP2A,
ZNF324B, TIMM17B, OSBPL2, TNFRSF10C, TNFRSF14, ZSCAN22, GABPB1-IT1, GRB10, TFE3, NKD1, H3P6, ST6GALNAC4, PARP10, WBP1, LINC01134, C3orf18, ZBTB45, SOAT2, HLA-L, CLCN3, RAB4A, ELK1, MIR4658, C19orf25, UBOX5-AS1,
SH3BGRL, MGRN1, VPS39, TOM1, CCDC142, AKAP17A, NOC4L, NME3, FBXO48, HEMK2, TBC1D20, HMGN5, DNAJC4, DCPS, CA5BP1, SNPH, SLC49A3, SLC4A1, CFLAR-AS1, TRIAP1, H3-3A, SYNE1, ZNF91, MLXIP, KANSL3,
TMEM198, PBDC1, FRG1, ROR1, CSF1, MUS81, FICD, RPS21, ITGAL, TBC1D25, ZSWIM4, TAF4, AAR2, PEDS1-UBE2V1, SERF2-C15ORF63, CEP68, MIR4800, SMIM5, TNFSF12-TNFSF13, ANGPTL4, ATG2A, GAL3ST3, RBM15B, ARFRP1, UBE2J1,
RNF122, MIR4426, NDUFAF3, LRRC37A2, HDAC6, MAGIX, ARPC4, HPCAL1, SNED1, MAOA, CBR4, KLF3-AS1, MANEAL, WDR89, APLF, PTPRN, SNORD89, UQCC1, TSHZ1, MTG2, AK9, WDR48, CRIPT, MAP3K3, ZNFX1,
CTSA, RAB37, COX7A2L, HDAC8, ARHGAP17, ALDH7A1, ARFGEF2, WDR38, SLC35H1, ZNF546, YPEL2, ZC2HC1A, DCTD, SMARCAL1, CFLAR, PRADC1, TRAPPC11, SLC25A51, ARFGAP1, PTRHD1, NSMCE3, POLM, ZNF324, MESP1, SORBS1,
PHOX2A, RASSF3, PIP5K1C, C2orf42, EGLN1, SAMHD1, PRICKLE4, ACP1, RALGAPA2, MLEC, RARRES1, LOC654841, RBMX2, POLR2M, DNAH12, STK4, ZHX3, RGL3, ZNF341, CRIPAK, JAKMIP3, SLC25A6, DNTTIP1, PIN4, PGM1,
YIPF4, VPS11, UBOX5, STBD1, NIPAL2, CERS2, STAT5A, LRRFIP1, GZF1, SH3TC1, EXOC3L1, DEAF1, WASHC1, ZNF746, NDFIP1, PIGN, CELA2B, TCTA, AACS, SP110, ZNF282, KBTBD3, MTRFR, DNAJC15, HERC2P9,
FAM111A, AP5S1, PDIA3P1, GLYCTK, BLOC1S4, ZGPAT, TOLLIP, ATP8A1, CD302, OSGEPL1, HSD3B7, SQOR, IRAK2, NFKBIE, GALK1, IFNAR2, RTF2, ZDHHC9, SCAND1, CCDC167, MIR3614, IL17RB, MFF, MT-TC, MIR3656,
MTO1, ITGAX, MANSC1, SLA2, TOMM34, FNDC5, TEX261, SERF2, MROH8, IAH1, EDEM2, OAS1, BBC3, LOC100289097, NDUFAF1, TP53INP2, RAB35, SCARF1, C12orf43, STRADB, BTD, MARCHF3, SPATA25, LOC100132215, APOBEC3B,
CDS2, SPATA1, USF1, MXD4, MIR1909, TPD52L2, UBQLN2, CALM2, MTREX, LOC100134091, CTU1, SH3YL1, EXOC4, GDPGP1, CDK5, LOC644762, ARSD, CATSPER1, HNF1A, WAS, SIPA1, NFATC2, IKBKE-AS1, DCTN1, PIN4P1,
PI4KB, MIR1282, DHX58, PHETA1, AGPAT3, CYP4V2, ZNF792, ANKRD39, SPATA31H1, MAIP1, EPG5, CYTOR, DYNC1I2, KDM5C, RIN3, ZNF664-FAM101A, FAM174C, ASNSD1, PIGU, HELZ2, ZBTB11-AS1, RAP1B, RAB17, TMEM214, ICAM3,
CAPRIN1, MED14, LOC100049716, TAF10, FITM2, UCK1, DUSP1, EVA1B, ATF2, HEATR5B, SERPINB1, PPP1R9B, PPIE, PDXK, MT-TY, PPCDC, PTGR1, MON1A, MIR4741, REPIN1, FKBP7, TNFSF13, MPHOSPH9, TMEM53, ZNF586,
FAM111B, TYW5, RUMY2, RRP8, DNAJC24, ARL14EP, DDX60L, SDHAF4, TMEM177, GCOM1, SNHG11, KIZ, CCDC61, STIMATE-MUSTN1, PLEKHB2, FIS1, RUSC1, NPIPB4, SECISBP2L, RNA28S5, PGK1, SULT1A3, PHC2, TMEM150A, PYCARD,
ZNF343, CCDC22, FAM47E-STBD1, ABHD14A-ACY1, VPS18, MRAP, MTLN, RBPJ, GCN1, TTC38, ZFYVE19, ARMC5, HYPK, ANKZF1, TMEM218, NOL3, CCDC154, FRG1BP, ROM1, ZNF416, TRAF2, SYS1, MTURN, RPS5, RTEL1,
MIEF2, LOC100128288, RTEL1-TNFRSF6B, TMA16, PPP3CA-DT, CYB5R1, TUBB1, MZT2A, ZC2HC1C, ZBED1, ZNF708, SLC35E2B, THEM4, FOXO4, PRR29, DYSF, ACTA2, BTBD18, CDNF, LOC285074, TSR2, FDXACB1, ZNF513, PMS1, COL4A4,
RNF207, APOL6, FMN1, KCTD2, VPS13C, RNF34, RWDD2A, FRAT1, AURKA, RAB11B-AS1, RNF10, CAMKK2, ATP5F1D, POLR2D, UBE2D4, CENPB, SERINC3, LY75-CD302, DEPP1, TUSC2, EPHA10, ARL6IP4, FMO5, ORMDL1, PSMB10,
HSD17B1, LOC100270804, RSPO1, RNPEPL1, CALCOCO2, BAHD1, CTSH, TMEM120B, CHDH, RAB3A, DPY19L2P3, BCAN, OAS3, LIX1L, GIGYF2, CDAN1, ILK, ZNF444, LAP3, ACTR5, MAVS, GALM, CARD6, ACY1, GLB1L,
EIF3F, SBNO2, GEMIN2P2, NAA80, DGCR11, RIPOR3, CABLES2, SYAP1, LPXN, STS, ZNF668, RASA4CP, GEMIN6, RAP1GDS1, PTDSS2, GEMIN8, PATL2, STK35, FAS, PRMT6, RAB23, NAAA, QTGAL, CITED2, TEKT4P2,
PRPF6, LDHC, NPHP3-AS1, RWDD4, NPRL2, MMP24, LOC729162, POLN, ARHGEF2, PCMTD1, NIT1, DCUN1D3, MAP1LC3A, CCS, PQBP1, ANGPTL6, ZNF609, SLC66A2, PRKCE, DET1, ELOC, IKBKE, ZBTB10, ARMC1, BCKDK,
SAMD10, CHKB-DT, TNFRSF10D, FAM89B, SPATA7, CTBP1-AS, PEX12, GTPBP6, CCDC32, MYO7A, NCOA6, PHF20, SHISA4, RPUSD4, FTL, UBXN1, BSX, SCOC-AS1, MTMR7, RAB24, EIF2B4, PSMA7, FBXW5, ZFAT-AS1, CHKA,
ATP6V0D1, EIPR1, GMIP, POLR1A, NDST2, ZNF254, TCAF2, PELI3, PIM2, PNRC1, RDH14, SLC25A37, PCBP1, SLMO2-ATP5E, MKNK2, FKBP1A-SDCBP2, LMAN2L, NEIL3, AUP1, CCNDBP1, DCTN1-AS1, FLJ32255, FAM110A, ERGIC1, CRTC2,
PRKAR2A, GNB5, BCLAF3, ZFP36L2, SNAI3-AS1, C11orf68, TRAF1, MYL5, AQP11, MIR4723, CAB39, ASL, ANO7, FAM156A, LOC100291105, ATG9A, NPIPA5, LOC283788, FER1L4, DAPK3, BIN1, TIMM10B, C2orf69, CFAP221, STX16-NPEPL1,
UFC1, VCPIP1, PSMD8, SHFL, MTFR1, LINC00957, CPTP, KLHL2, ZNF268, FABP3, RAP2C, CARINH, NUP210L, TRIM47, ADAMTS7, BTN3A3, TRANK1, ABCB9, STK16, ZNF625-ZNF20, ZNF439, PKD1L3, LOC389906, LOC646778, NFS1,
LINC01061, SNRNP35, EIF3CL, GMEB2, MKRN1, SLC67A2, TALDO1, LINC00652, TENT5B, RNF146, CCDC159, ARAF, CFAP184, OXTR, SIRT4, LOC100505771, DOCK10, BOLA3-DT, TRIM6-TRIM34, CENPBD2P, ABHD1, PTTG1IP, MEF2D, LOC148709, TMEM230,
ZBTB3, RPL37A, KLHL18, FBXL15, IFNGR2, NPEPPS, CYB561D2, RFX1, ZNF417, METAP1D, MAP3K1, PHPT1, KLHDC10, IFITM3, RPRD1B, CYP3A5, MIR1204, KDM4A-AS1, ZEB1, PRELID3B, DUSP28, CST3, TMEM115, IER2, CCNT2-AS1,
ZNF319, GTF2H1, SLX1A-SULT1A3, ALKBH7, LOC100287329, PML, MYL9, PRSS27, MXI1, STX16, ORAI1, TDRKH, CAPS, RALGAPB, DVL1, RPL26L1, NAALADL1, SNORA3A, ACOX2, MCRIP1, ARMC7, HLA-C, FBXW11, TRIM34, PPP4R3B,
MAP3K11, HLA-J, B3GAT2, C17orf58, STK36, TIMM8B, PSKH1, MCFD2, TMEM240, PLA2G15, ZNF674, CSNK2A3, NEURL2, CIB2, BABAM2-AS1, TMBIM4, TCEANC2, POMGNT2, MIR611, TAF9B, ZNF335, PIGT, LOC100506499, GCC1, JAM3,
RNF25, HLA-F, LMBR1L, APOL2, NCSTN, HYCC2, PFKL, ATOX1, ATG16L1, KDM4B, IFIH1, STK4-DT, ING2, ELMOD3, LOC100630918, POFUT4, DIABLO, LPIN2, TSGA13, DNAJC30, SELENBP1, HSD17B14, CPPED1, NDUFV3, STK10,
TMCC1-DT, ITGAM, CTDSP1, SEMA3G

Gene set: KYSE-140
disease: carcinoma, squamous cell (Cell Line Ontology, CLO_0007128)
